# lonafarnib

Organism: Homo sapiens
Source: Harmonizome dataset CTD Gene-Chemical Interactions
Set type: chemical
Association: gene-chemical associations by manual literature curation
Measurement: association by literature curation

Genes (26):
RHEB, TNF, PTGS2, CFLAR, BCL2L1, NFKB1, RB1, AKT1, RELA, CCND1, BIRC3, BCL2, CASP8, LMNA, NFKBIA, BIRC5, CASP3, TRAF1, BIRC2, BCL2A1, GSK3B, XIAP, HRAS, CASP9, GSK3A,
MMP9

Link: http://ctdbase.org/detail.go?type=chem&acc=C115354
